Disease: ARC syndrome
Species: Xenopus tropicalis
Database: Alliance of Genome Resources disease annotations
Description: A syndrome that is characterized by congenital joint contractures, renal tubular dysfunction, cholestasis, severe failure to thrive, ichthyosis and a defect in platelet alpha-granule biogenesis and that has material basis in homozygous or compound heterozygous mutation in the VPS33B gene or homozygous or compound heterozygous mutation in the VIPAR gene on chromosome 14q24.3.
Identifier: DOID:0050763
Synonyms: ARCS; arthrogryposis multiplex congenita, renal dysfunction, and cholestasis; arthrogryposis, renal dysfunction, and cholestasis; Arthrogryposis, renal dysfunction and cholestasis (ARC) syndrome; ARTHROGRYPOSIS, RENAL DYSFUNCTION, AND CHOLESTASIS SYNDROME; arthrogryposis-renal dysfunction-cholestasis
Parent terms: is a autosomal recessive disease; is a arthrogryposis multiplex congenita; is a kidney failure; is a cholestasis; is a syndrome
Child terms with annotated genes: arthrogryposis, renal dysfunction, and cholestasis 1 (1); arthrogryposis, renal dysfunction, and cholestasis 2 (1)
Evidence codes: IEA electronic annotation

Associated genes (2):
- vipas39 (VPS33B interacting protein, apical-basolateral polarity regulator, spe-39 homolog): implicated via orthology, IEA based on Vipas39 (Mmu), Vps16B (Dme)
- vps33b (vacuolar protein sorting 33 homolog B): implicated via orthology, IEA based on Vps33B (Dme), Vps33b (Mmu), vps-33.2 (Cel)
